Organism: Homo sapiens
Source: DisGeNET, all sources
Class: Neoplastic Process

Score 0.1 to 0.3 (3):
TNFRSF8, PDLIM7, CD274

Score below 0.1, mostly text-mined (230):
PDCD1, JAK2, ALK, HLA-A, SOAT1, FUT4, PAX5, PDCD1LG2, FOXO1, CCL22, SOCS1, FOS, FOSB, IL10, IL13, JUN, JUNB, JUND, POU2F2, REL, SLC22A2, PRDM1, MS4A1, CSF1R, IRF4,
PTPRC, CCL17, STAT6, TNFAIP3, TP53, VEGFA, KRT20, FAS, BCL6, CA9, CD19, CDKN1A, CYBB, CYLD, HGF, HLA-C, HLA-DPB1, HLA-G, IFNG, IGH, LGALS1, MAOA, CD99, CXCL9, MST1R,
NFKB1, NFKBIA, NOTCH1, PIK3CD, RELB, STAT1, STAT3, XPO1, SMUG1, GAL, BCL11A, BATF3, PPP1R2C, KLHDC8B, MIR155, MIR21, APOB, ARF1, ARHGDIB, ZFHX3, ATF3, ATM, B2M, BCL3, TNFRSF17,
CACNB2, CASP3, CCNE1, TNFSF8, CD38, CD40, CD40LG, CD47, CD58, CD68, CD79A, CDKN2A, CEBPD, CCN2, CTNNB1, DECR1, DPP4, ATN1, DVL3, EBF1, S1PR1, ELF1, EPHB2, ETFA, FHIT,
FOXO3, GATA2, GATA3, GNG7, GSK3B, GZMB, HARS1, HDAC1, HLA-DRA, HLA-DRB1, HSPB1, HSPB2, HSP90AA1, ID2, IGF1R, JCHAIN, IGL, IL2, IL3RA, IL4, IL6, IL15, IRAK1, IRF5, ITK,
LCK, LMNA, LTA, MAL, MDM2, BORCS8-MEF2B, MET, CIITA, MICB, MUC1, MYC, NKX2-2, PCNA, ABCB1, PIK3CA, PIK3CB, PIM1, PIK3CG, PML, MAPK1, PSMB9, PTPN1, RAP1A, SATB1, CCL5,
SRSF5, SIM2, SNAP25, FSCN1, SOD2, SSX2, STAT5A, STAT5B, STXBP2, SYK, TERF2, TIE1, TIMP3, TNF, TRAF3, TXN, PTP4A2, SKAP1, MBTPS1, TNFRSF14, HSPB3, MAP3K14, SOCS3, DOK2, SLC16A4,
SLC16A3, HGS, MSC, PIWIL1, S1PR2, CD163, GRAP2, TBPL1, HERPUD1, GNE, HCG9, CYSLTR1, SEPTIN9, ATF5, SEC31A, TBC1D9, ACSBG1, SIRT1, RYBP, RIGI, AGO2, RABGEF1, BLNK, IGK, FOXP3,
LEF1, ERAP1, TERF2IP, UGT1A1, RIF1, SLC12A9, AICDA, SEMA6A, PDLIM2, RAPH1, HDAC11, MAML2, CHRDL1, RBM45, PIWIL4, PDIK1L, MIR127, MIR146A, MIR20A, MIR30D, MIR320A, MIR93, MIR324, MIR339, MIR370,
MIR372, NCF1, MIR660, SSX2B, MEF2B

Disease: Adult Classical Hodgkin Lymphoma
UMLS: C2347747
